Organism: Homo sapiens
Source: ChEA3 tissue library, fibroblast
Content: genes co-expressed with the factor in samples of this tissue

Co-expressed genes (300):
TGFB3, OLFML2B, LCP2, SLAMF8, GUCY1A1, ENPEP, DTX1, XIRP1, CHRNA1, TPPP3, C11orf96, MYBPH, UTS2R, RP1-302G2.5, RP5-831C21.1, CDH15, CXCL9, KLHL41, DUSP13B, PRKAG3, IRF8, ADGRF5, MYMK, ACTN2, F13A1,
FNDC5, CELA3A, KLHL40, SPARCL1, SHD, UBD, RXRG, DES, HLA-DRB4, CHRNG, HTRA3, NOTCH3, CACNG1, HJV, AFAP1L2, PI15, SMYD1, TNNI1, CHRND, KRTAP21-4P, CCR1, HEY2, COX6CP17, ASH2LP1, HRC,
DLL1, ARPP21, PADI2, C4A, IGSF22, OR2I1, ADGRA1, FMOD, GBP5, FMO1, BMP8A, BMP8B, COL10A1, PDLIM3, SOX8, UNC45B, PTGDR, COL5A3, MYL4, MYL11, SDC2, CKM, MMP7, STAC3, PRR32,
TMEM72, ZFHX3, REPS2, C1orf105, KLK4, STYXL2, LDC1P, TAS1R1, XXBAC-BPG181B23.6, GGT5, SERPING1, LEF1, LRRC14B, TNNT2, DBH, IGLV1-44, TAMALIN, TRIM51G, GIMAP1-GIMAP5, KREMEN2, VCAN, MMP9, PITX3, CAV3, LRRC30,
C4B, NEB, STUM, LGALS9, TEX101, MYH8, TSPAN7, GARIN4, RNF144A, ANO1, EDNRA, PTPRE, MYF5, KRTAP16-1, MYBPC2, BCL6B, ATF3, RPS7P2, IGKV1D-22, P2RY14, ITGA7, ZIC5, TNNT3, NFATC2, PNRC1,
NOD2, CD93, BHLHE40, ITGA1, NCF4, PKNOX2, TNFSF10, MMP11, RP11-697G4.4, ACTC1, TYMP, PRF1, IGKV2-23, NTAN1P3, TTYH2, FTH1P24, HOXC12, TOMM20P2, GUCY1B1, TSPAN33, FOSB, OR2T10, RASD1, RPL5P16, CYSLTR2,
POU2AF2, RP11-799D4.1, APLN, IGKV1OR22-1, PLXDC1, CACNA1S, CHST15, GBP2, CSRNP1, DMRT3, BGN, EGR3, COX4I2, CD74, OBP2A, TRAV5, TNFSF11, KIAA1217, PRKG1, SEPTIN4, KCNN3, PLCL1, TDO2, FMNL3, TNNC1,
AEBP1, HSPA6, HSPA7, SPON1, IL34, ZSCAN5C, DOCK9, POSTN, RP11-197O8.1, EPSTI1, LGI2, PER1, KRT40, NPNT, FOXS1, RPL7P3, GXYLT1P5, RP11-578F21.4, PECAM1, CH507-42P11.8, KCNK16, VGLL2, CCN4, CPXM1, PAG1,
TSPAN11, RP11-829H16.5, CTD-2135J3.4, CX3CL1, C5orf58, RP11-47G11.2, SPRR2G, CASKP1, COL3A1, MYOD1, MTUS1, RP11-373A6.1, RYR1, ADAMTS4, RNASE7, RASSF4, SASH3, PI3, SCT, SPRR1B, ADAMTS2, HSPA1A, RP11-101K23.1, TPBGL, GEM,
DCLK3, REM1, RETNLB, MTND3P10, WFDC5, ASB2, MEF2D, IL6RP1, S1PR5, MMP13, CRCT1, AC092601.1, IL21R, CHRM4, OR5AK4P, SPRR2D, SPRY1, JUNB, ADGRG5, CXXC4, F5, JUN, SNAI2, PDGFRB, KIF18BP1,
OLFM2, ADAMTS12, LZTS1, TMEM95, MYCL, PRRT4, XXBAC-BPG116M5.17, LDLRAD4, PLXDC2, FCGR3A, CYGB, LST1, FMO2, MRC1, KCNQ1, C1QA, NRXN2, RP11-777B9.5, SFRP2, SYNPO2L, VWF, IGHVIII-13-1, UNC5C, FOXO1, ANGPTL2,
DOK7, C1QTNF6, CCL19, RELL1, GIMAP6, GRAP, CCDC102B, FOLR2, CDH5, HECW2, AC068287.1, HLA-F, WNT10A, KLF9, FGD5, NRARP, PALM2AKAP2, GPC6, COL6A5, CADPS2, GPR174, C2, CILP, PLEK, EPYC

Transcription factor: HEYL (hes related family bHLH transcription factor with YRPW motif like)
